PD226924
Homo sapiens, Probes & Drugs

Targets (9):
- ALDH1A1 (aldehyde dehydrogenase 1 family member A1): biochemical pActivity 4.85
- FBXO3 (F-box protein 3): biochemical pActivity 4.7
- HPGD (15-hydroxyprostaglandin dehydrogenase): biochemical pActivity 5.0
- KMT2A (lysine methyltransferase 2A): biochemical pActivity 4.6
- MAPT (microtubule associated protein tau): biochemical pActivity 4.62
- MEN1 (menin 1): biochemical pActivity 4.6
- MITF (melanocyte inducing transcription factor): cellular pActivity 4.78
- PTPN11 (protein tyrosine phosphatase non-receptor type 11): biochemical pActivity 4.85
- TGR: biochemical pActivity 4.45
